# protein-chromophore linkage

Organism: Homo sapiens
Source: Harmonizome dataset GO Biological Process Annotations 2015
Set type: biological process

The covalent or noncovalent attachment of a chromophore to a protein. (Gene Ontology, GO_0018298)

Genes (10):
- AMBP (alpha-1-microglobulin/bikunin precursor)
- CRY1 (cryptochrome circadian regulator 1)
- CRY2 (cryptochrome circadian regulator 2)
- OPN1SW (opsin 1, short wave sensitive)
- OPN3 (opsin 3)
- OPN4 (opsin 4)
- OPN5 (opsin 5)
- RGR (retinal G protein coupled receptor)
- RHO (rhodopsin)
- RRH (retinal pigment epithelium-derived rhodopsin homolog)

Link: http://amigo.geneontology.org/amigo/term/GO:0018298
